Set: GOBP_RESPONSE_TO_PROSTAGLANDIN
Species: Mus musculus
Database: MSigDB 2026.2.Mm, GO biological process
Description: response to prostaglandin
Exact source: GO:0034694

Members (35):
- Aanat (arylalkylamine N-acetyltransferase)
- Akap8 (A kinase anchor protein 8)
- Edn1 (endothelin 1)
- Ppp1r9b (protein phosphatase 1, regulatory subunit 9B)
- P2ry4 (pyrimidinergic receptor P2Y, G-protein coupled, 4)
- Adcy6 (adenylate cyclase 6)
- Ccl21a (C-C motif chemokine ligand 21 (serine))
- Oxt (oxytocin)
- Ccl19 (C-C motif chemokine ligand 19)
- Ccl21b (C-C motif chemokine ligand 21B (leucine))
- Tgfbr3 (transforming growth factor, beta receptor III)
- Ptgfr (prostaglandin F receptor)
- Gnrh1 (gonadotropin releasing hormone 1)
- Gnai1 (G protein subunit alpha i1)
- Gnas (GNAS complex locus)
- Ptger2 (prostaglandin E receptor 2 (subtype EP2))
- Yy1 (YY1 transcription factor)
- Ptger1 (prostaglandin E receptor 1 (subtype EP1))
- Hmgcs2 (3-hydroxy-3-methylglutaryl-Coenzyme A synthase 2)
- Prkaa1 (protein kinase, AMP-activated, alpha 1 catalytic subunit)
- Acaca (acetyl-Coenzyme A carboxylase alpha)
- Tnfsf4 (tumor necrosis factor (ligand) superfamily, member 4)
- Ptger3 (prostaglandin E receptor 3 (subtype EP3))
- Ccr7 (C-C motif chemokine receptor 7)
- Prkaa2 (protein kinase, AMP-activated, alpha 2 catalytic subunit)
- Scn11a (sodium channel, voltage-gated, type XI, alpha)
- Gnaq (guanine nucleotide binding protein, alpha q polypeptide)
- Sfrp1 (secreted frizzled-related protein 1)
- Ankrd13c (ankyrin repeat domain 13c)
- Ptger4 (prostaglandin E receptor 4 (subtype EP4))
- Prkce (protein kinase C, epsilon)
- Akt1 (Akt serine/threonine kinase 1)
- P2ry6 (pyrimidinergic receptor P2Y, G-protein coupled, 6)
- Cyp27b1 (cytochrome P450, family 27, subfamily b, polypeptide 1)
- Ptgdr (prostaglandin D receptor)
